Organism: Homo sapiens
Source: Gene Ontology annotations
Aspect: biological process
Evidence codes: IEA electronic annotation

Genes annotated directly (1):
- NTSR1 (neurotensin receptor 1): involved in, IEA

Further genes annotated to more specific terms (4):
- GPER1 (G protein-coupled estrogen receptor 1)
- LHCGR (luteinizing hormone/choriogonadotropin receptor)
- P2RY1 (purinergic receptor P2Y1)
- P2RY6 (pyrimidinergic receptor P2Y6)

GO term: regulation of inositol trisphosphate biosynthetic process
Any process that modulates the frequency, rate or extent of the chemical reactions and pathways resulting in the formation of inositol trisphosphate.
Identifier: GO:0032960
Synonyms: regulation of inositol trisphosphate anabolism; regulation of inositol trisphosphate biosynthesis; regulation of inositol trisphosphate formation; regulation of inositol trisphosphate synthesis; regulation of IP3 biosynthesis; regulation of IP3 biosynthetic process
Parent terms: is a regulation of inositol phosphate biosynthetic process
Regulates: regulates inositol trisphosphate biosynthetic process
Child terms with annotated genes: positive regulation of inositol trisphosphate biosynthetic process (4)
